# ZNF217

Organism: Homo sapiens
Source: miEAA, TransmiR Transcription factors precursor

microRNAs (16):
- hsa-mir-1469
- hsa-mir-1910
- hsa-mir-21
- hsa-mir-3675
- hsa-mir-4485
- hsa-mir-4505
- hsa-mir-4756
- hsa-mir-4789
- hsa-mir-5009
- hsa-mir-5093
- hsa-mir-5094
- hsa-mir-548z
- hsa-mir-6529
- hsa-mir-6773
- hsa-mir-6775
- hsa-mir-9902-1
